# dolichyl-diphosphooligosaccharide-protein glycotransferase activity

Organism: Candida dubliniensis CD36
Source: Gene Ontology annotations
Aspect: molecular function
Evidence codes: IEA electronic annotation

Catalysis of the reaction: dolichyl diphosphooligosaccharide + protein L-asparagine = dolichyl diphosphate + a glycoprotein with the oligosaccharide chain attached by glycosylamine linkage to protein L-asparagine.

Genes annotated directly (1):
- STT3 (dolichyl-diphosphooligosaccharide--protein glycosyltransferase subunit): contributes to, IEA

Identifier: GO:0004579
Synonyms: asparagine N-glycosyltransferase activity; dolichyl-diphosphooligosaccharide-protein glycosyltransferase activity; dolichyl-diphosphooligosaccharide:protein-L-asparagine oligopolysaccharidotransferase activity; dolichyldiphosphooligosaccharide-protein glycosyltransferase activity; dolichyldiphosphooligosaccharide-protein oligosaccharyltransferase activity; dolichyldiphosphoryloligosaccharide-protein oligosaccharyltransferase activity
Parent terms: is a oligosaccharyl transferase activity
